Relations of Homo sapiens NUFIP1 in MSigDB transcription factor motif sets, through Pathway Commons

NUFIP1 has its expression controlled by CREB1; E4F1; GABPA; GABPB2.